squamous basal epithelial stem cell differentiation involved in prostate gland acinus development
Rattus norvegicus, Gene Ontology annotations

The process in which a relatively unspecialized epithelial cell acquires specialized features of a squamous basal epithelial stem cell of the prostate.

Identifier: GO:0060529
Parent terms: is a glandular epithelial cell differentiation; is a stem cell differentiation; is a epithelial cell differentiation involved in prostate gland development; part of prostate glandular acinus development
Aspect: biological process
Evidence codes: ISO sequence orthology

Genes annotated directly (2):
- Fgfr2 (fibroblast growth factor receptor 2): acts upstream of or within, ISO
- Tp63 (tumor protein p63): acts upstream of or within, ISO
